Set: HP_HYPOPLASTIC_NIPPLES
Species: Homo sapiens
Database: MSigDB 2026.2.Hs, Human Phenotype Ontology
Description: Hypoplastic nipples. Underdevelopment of the nipple. [https://orcid.org/0000-0002-0736-9199]
Exact source: HP:0002557

Members (47):
- IKBKG (inhibitor of nuclear factor kappa B kinase regulatory subunit gamma)
- UBR1 (ubiquitin protein ligase E3 component n-recognin 1)
- CCDC47 (coiled-coil domain containing 47)
- FAT4 (FAT atypical cadherin 4)
- RTL1 (retrotransposon Gag like 1)
- ANTXR1 (ANTXR cell adhesion molecule 1)
- BRAF (B-Raf proto-oncogene, serine/threonine kinase)
- LEF1 (lymphoid enhancer binding factor 1)
- PIGL (phosphatidylinositol glycan anchor biosynthesis class L)
- TBX3 (T-box transcription factor 3)
- SETBP1 (SET binding protein 1)
- TP63 (tumor protein p63)
- SMC3 (structural maintenance of chromosomes 3)
- SLC25A24 (solute carrier family 25 member 24)
- TUBB (tubulin beta class I)
- SMC1A (structural maintenance of chromosomes 1A)
- MAP2K2 (mitogen-activated protein kinase kinase 2)
- PORCN (porcupine O-acyltransferase)
- ALG9 (ALG9 alpha-1,2-mannosyltransferase)
- CHRNG (cholinergic receptor nicotinic gamma subunit)
- NKX2-5 (NK2 homeobox 5)
- DLK1 (delta like non-canonical Notch ligand 1)
- HDAC8 (histone deacetylase 8)
- WNT7A (Wnt family member 7A)
- NIPBL (NIPBL cohesin loading factor)
- PEX2 (peroxisomal biogenesis factor 2)
- MAU2 (MAU2 sister chromatid cohesion factor)
- MEGF8 (multiple EGF like domains 8)
- KDM6A (lysine demethylase 6A)
- KDM6B (lysine demethylase 6B)
- BRD4 (bromodomain containing 4)
- RAD21 (RAD21 cohesin complex component)
- MEG3 (maternally expressed 3)
- TWIST2 (twist family bHLH transcription factor 2)
- USP9X (ubiquitin specific peptidase 9 X-linked)
- FIG4 (FIG4 phosphoinositide 5-phosphatase)
- KRT10 (keratin 10)
- MGAT2 (alpha-1,6-mannosyl-glycoprotein 2-beta-N-acetylglucosaminyltransferase)
- EDARADD (EDAR associated via death domain)
- PTPRF (protein tyrosine phosphatase receptor type F)
- MAP2K1 (mitogen-activated protein kinase kinase 1)
- NSD1 (nuclear receptor binding SET domain protein 1)
- KIF15 (kinesin family member 15)
- KMT2D (lysine methyltransferase 2D)
- GNE (glucosamine (UDP-N-acetyl)-2-epimerase/N-acetylmannosamine kinase)
- KRAS (KRas proto-oncogene, GTPase)
- EDA (ectodysplasin A)
